cone-rod dystrophy 10
Xenopus tropicalis, Alliance of Genome Resources disease annotations

A cone-rod dystrophy that has material basis in compound heterozygous mutation in the SEMA4A gene on chromosome 1q22.

Identifier: DOID:0111017
Synonyms: CORD10
Parent terms: is a cone-rod dystrophy; is a retinitis pigmentosa
Evidence codes: IEA electronic annotation

Associated genes (1):
- sema4a (sema domain, immunoglobulin domain (Ig), transmembrane domain (TM) and short cytoplasmic domain, (semaphorin) 4A): implicated via orthology, IEA based on SEMA4A (Hsa)
